Disease: visceral heterotaxy 7
Species: Caenorhabditis elegans
Database: Alliance of Genome Resources disease annotations
Description: A visceral heterotaxy that is characterized by complex congenital heart malformations and/or situs inversus and caused by defects in the normal left-right asymmetric positioning of internal organs and that has material basis in homozygous or compound heterozygous mutation in the MMP21 gene on chromosome 10q26.
Identifier: DOID:0051021
Synonyms: HTX7; Visceral Heterotaxy 7, Autosomal
Parent terms: is a autosomal recessive disease; is a Visceroatrial Heterotaxy, Autosomal Recessive
Evidence codes: IEA electronic annotation

Associated genes (1):
- zmp-2 (Matrix metalloproteinase-B): implicated via orthology, IEA based on MMP21 (Hsa)
